MIA2 (Homo sapiens): relations recorded in curated interaction databases

MIA2 interacts with ABCB10 (IntAct/BioGRID) [PMID 28514442, 33961781]; ABL1 (IntAct) [PMID 17474147]; ADGRG2 (HPRD) [PMID 15174051]; ADGRG5 (IntAct/BioGRID) [PMID 28514442, 33961781]; ADRA1B (HPRD) [PMID 15174051]; AGA (HPRD) [PMID 15174051]; AHSG (HPRD) [PMID 15174051]; ALB (IntAct/BioGRID/HPRD) [PMID 15174051]; AMPD3 (HPRD) [PMID 15174051]; ANO4 (BioGRID) [PMID 33961781]; ANO6 (IntAct/BioGRID) [PMID 28514442, 33961781]; AP1M1 (HPRD) [PMID 15174051]; AP4E1 (HPRD) [PMID 15174051]; APOA1 (HPRD) [PMID 15174051]; APOA2 (HPRD) [PMID 15174051]; APOA4 (HPRD) [PMID 15174051]; APOB (BioGRID) [PMID 27138255]; APOC1 (HPRD) [PMID 15174051]; APOC2 (HPRD) [PMID 15174051]; APOC3 (HPRD) [PMID 15174051]; APOE (HPRD) [PMID 15174051]; ARSG (IntAct/BioGRID) [PMID 28514442, 33961781]; ATF1 (IntAct/BioGRID) [PMID 28514442, 33961781]; ATM (HPRD) [PMID 15174051]; BACE2 (BioGRID) [PMID 33961781].
MIA2 interacts with BBC3 (HPRD) [PMID 15174051]; BCHE (IntAct/BioGRID) [PMID 28514442, 33961781]; CABLES1 (HPRD) [PMID 15174051]; CAMTA1 (HPRD) [PMID 15174051]; CCDC22 (IntAct/BioGRID) [PMID 28514442, 33961781]; CCDC47 (BioGRID) [PMID 35271311]; CCHCR1 (IntAct/BioGRID) [PMID 25416956, 29892012]; CD1E (IntAct/BioGRID) [PMID 28514442, 33961781]; CDC45 (HPRD) [PMID 15174051]; CDCP1 (HPRD) [PMID 15174051]; CEP44 (HPRD) [PMID 15174051]; CEP55 (IntAct/BioGRID) [PMID 28514442, 33961781]; CEP57 (IntAct/BioGRID) [PMID 25416956]; CFB (HPRD) [PMID 15174051]; CFD (HPRD) [PMID 15174051]; CFH (HPRD) [PMID 15174051]; CFTR (IntAct) [PMID 36012204]; CHKB (HPRD) [PMID 15174051]; CHSY1 (BioGRID) [PMID 33961781]; CIAO1 (BioGRID) [PMID 33961781]; CLCA2 (HPRD) [PMID 15174051]; CLIC3 (BioGRID) [PMID 33961781]; CNOT1 (HPRD) [PMID 15174051]; COL20A1 (BioGRID) [PMID 33961781]; COMMD2 (IntAct/BioGRID) [PMID 28514442, 33961781].
MIA2 interacts with COMMD3 (IntAct/BioGRID) [PMID 28514442, 33961781]; COMMD8 (BioGRID) [PMID 33961781]; CRB1 (HPRD) [PMID 15174051]; CREB1 (IntAct/BioGRID) [PMID 28514442, 33961781]; CREM (IntAct/BioGRID) [PMID 28514442, 33961781]; CROT (HPRD) [PMID 15174051]; CST3 (HPRD) [PMID 15174051]; CTAGE1 (IntAct/BioGRID) [PMID 28514442, 33961781]; CTAGE4 (BioGRID) [PMID 28514442, 33961781]; CTAGE6 (IntAct/BioGRID) [PMID 28514442, 33961781]; CTAGE7P (BioGRID) [PMID 33961781]; CTAGE8 (IntAct/BioGRID) [PMID 28514442, 33961781]; CTSL (HPRD) [PMID 15174051]; DCD (HPRD) [PMID 15174051]; DERL1 (HPRD) [PMID 15174051]; DGCR6 (BioGRID) [PMID 24722188]; DGKG (HPRD) [PMID 15174051]; DICER1 (HPRD) [PMID 15174051]; DMD (HPRD) [PMID 15174051]; DNAJB9 (BioGRID) [PMID 33961781]; ECEL1 (BioGRID) [PMID 33961781]; EEF1A2 (IntAct/BioGRID) [PMID 28514442, 33961781]; EMILIN1 (IntAct/BioGRID) [PMID 25416956]; EML4 (IntAct/BioGRID) [PMID 28514442, 33961781]; EPHA10 (IntAct/BioGRID) [PMID 35384245].
MIA2 interacts with ESR2 (BioGRID) [PMID 29509190]; F2 (HPRD) [PMID 15174051]; F7 (HPRD) [PMID 15174051]; FGA (HPRD) [PMID 15174051]; FN1 (HPRD) [PMID 15174051]; GABBR1 (HPRD) [PMID 15174051]; GARIN5B (HPRD) [PMID 15174051]; GCN1 (HPRD) [PMID 15174051]; GFAP (HPRD) [PMID 15174051]; GGH (BioGRID) [PMID 33961781]; GJC2 (HPRD) [PMID 15174051]; GP9 (BioGRID) [PMID 33961781]; GPR21 (IntAct/BioGRID) [PMID 28514442, 33961781]; GPRC5B (BioGRID) [PMID 33961781]; GPRC5C (IntAct/BioGRID) [PMID 28514442, 33961781]; GPRC5D (BioGRID) [PMID 33961781]; GRAP2 (HPRD) [PMID 15174051]; GRB2 (BioGRID) [PMID 21988832]; GSN (HPRD) [PMID 15174051]; HAO2 (IntAct/BioGRID) [PMID 28514442, 33961781]; HLA-DRA (BioGRID) [PMID 33961781]; HNF1A (BIND) [PMID 14988562]; HP (HPRD) [PMID 15174051]; HPX (HPRD) [PMID 15174051]; HSCB (IntAct/BioGRID) [PMID 28380382].
MIA2 interacts with IDE (IntAct/BioGRID) [PMID 28514442, 33961781]; IGDCC4 (HPRD) [PMID 15174051]; IGHG1 (HPRD) [PMID 15174051]; IGKC (HPRD) [PMID 15174051]; ITGA2 (HPRD) [PMID 15174051]; ITGB5 (HPRD) [PMID 15174051]; ITIH1 (HPRD) [PMID 15174051]; JARID2 (HPRD) [PMID 15174051]; KCNMA1 (HPRD) [PMID 15174051]; KHDRBS1 (BioGRID) [PMID 22745667, 30021884]; KIF20A (BioGRID) [PMID 31586073]; KLK3 (HPRD) [PMID 15174051]; KRT1 (HPRD) [PMID 15174051]; KRT10 (HPRD) [PMID 15174051]; KRT13 (HPRD) [PMID 15174051]; KRT14 (HPRD) [PMID 15174051]; KRT16 (HPRD) [PMID 15174051]; KRT5 (HPRD) [PMID 15174051]; KRT6A (HPRD) [PMID 15174051]; KRT6B (HPRD) [PMID 15174051]; KRT9 (HPRD) [PMID 15174051]; LAT (HPRD) [PMID 15174051]; LDB3 (HPRD) [PMID 15174051]; LPAR1 (IntAct/BioGRID) [PMID 28514442, 33961781]; LRRC52 (BioGRID) [PMID 33961781].
MIA2 interacts with MAGEB18 (IntAct/BioGRID) [PMID 25416956]; MIA3 (IntAct/BioGRID) [PMID 21525241, 25202031, 26186194, 27138255, 27170179, 28514442 and 1 more]; MKRN3 (BioGRID) [PMID 33961781]; MOB3C (BioGRID) [PMID 37536630]; MPRIP (IntAct/BioGRID) [PMID 28514442]; MTFR1 (IntAct/BioGRID) [PMID 28514442, 33961781]; MYL4 (HPRD) [PMID 15174051]; NCOA3 (HPRD) [PMID 15174051]; NCR3 (BioGRID) [PMID 33961781]; NLRC4 (HPRD) [PMID 15174051]; NPHS1 (HPRD) [PMID 15174051]; OBSL1 (HPRD) [PMID 15174051]; OCLN (IntAct/BioGRID) [PMID 28514442, 33961781]; OR2T6 (HPRD) [PMID 15174051]; OR3A2 (HPRD) [PMID 15174051]; OR8D2 (HPRD) [PMID 15174051]; PALB2 (HPRD) [PMID 15174051]; PATL1 (BioGRID) [PMID 29395067]; PAWR (BioGRID) [PMID 33961781]; PCDH1 (HPRD) [PMID 15174051]; PCDHB1 (BioGRID) [PMID 33961781]; PCED1B (HPRD) [PMID 15174051]; PDCD6 (BioGRID) [PMID 32878247]; PDE4B (HPRD) [PMID 15174051]; PDIA4 (BioGRID) [PMID 34079125].
MIA2 interacts with PDZRN4 (HPRD) [PMID 15174051]; PEG3 (HPRD) [PMID 15174051]; PF4V1 (HPRD) [PMID 15174051]; PIH1D1 (BioGRID) [PMID 28515276]; PLA2G4F (HPRD) [PMID 15174051]; PLAG1 (HPRD) [PMID 15174051]; POU6F2 (HPRD) [PMID 15174051]; PPBP (HPRD) [PMID 15174051]; PREB (BioGRID) [PMID 25202031, 27170179, 33961781]; PRG2 (BioGRID) [PMID 33961781]; PRG4 (HPRD) [PMID 15174051]; PRSS3 (HPRD) [PMID 15174051]; PSMA3 (IntAct/BioGRID) [PMID 25416956]; PTPN1 (BioGRID) [PMID 32877691]; QPRT (BioGRID) [PMID 33961781]; QTRT2 (HPRD) [PMID 15174051]; RANBP2 (HPRD) [PMID 15174051]; RANBP3 (HPRD) [PMID 15174051]; RASAL2 (IntAct/BioGRID) [PMID 25416956]; RESF1 (HPRD) [PMID 15174051]; RGPD3 (IntAct/BioGRID) [PMID 28514442, 33961781]; RGPD5 (IntAct/BioGRID) [PMID 28514442, 33961781]; RGPD6 (IntAct/BioGRID) [PMID 28514442, 33961781]; RGPD8 (IntAct/BioGRID) [PMID 28514442, 33961781]; RHOA (BioGRID) [PMID 31871319].
MIA2 interacts with RLF (HPRD) [PMID 15174051]; RNF4 (BioGRID) [PMID 29180619]; RSPH1 (IntAct) [PMID 35914814]; RYR2 (HPRD) [PMID 15174051]; SACS (HPRD) [PMID 15174051]; SCAF1 (HPRD) [PMID 15174051]; SCN5A (HPRD) [PMID 15174051]; SDF2L1 (BioGRID) [PMID 33961781]; SEC11A (BioGRID) [PMID 33961781]; SEC23A (BioGRID) [PMID 21525241]; SEC24C (BioGRID) [PMID 21525241]; SEC61B (HPRD) [PMID 15174051]; SEC62 (BioGRID) [PMID 34079125]; SEMA6C (HPRD) [PMID 15174051]; SERPINA10 (IntAct/BioGRID) [PMID 28514442, 33961781]; SERPINA12 (IntAct/BioGRID) [PMID 28514442, 33961781]; SERPINA5 (IntAct/BioGRID) [PMID 28514442, 33961781]; SERPING1 (HPRD) [PMID 15174051]; SETX (HPRD) [PMID 15174051]; SGO2 (HPRD) [PMID 15174051]; SH3BP5 (HPRD) [PMID 15174051]; SIDT2 (BioGRID) [PMID 33961781]; SIRPD (BioGRID) [PMID 33961781]; SLA2 (HPRD) [PMID 15174051]; SLC1A5 (HPRD) [PMID 15174051].
MIA2 interacts with SLC25A13 (HPRD) [PMID 15174051]; SLC39A5 (IntAct/BioGRID) [PMID 28514442, 33961781]; SLC39A7 (BioGRID) [PMID 33961781]; SLC9A8 (HPRD) [PMID 15174051]; SORBS3 (HPRD) [PMID 15174051]; SPAST (HPRD) [PMID 15174051]; SPATA31A7 (HPRD) [PMID 15174051]; SPCS3 (BioGRID) [PMID 33961781]; SRPRB (IntAct/BioGRID) [PMID 26186194, 28514442, 33961781]; SS18L1 (IntAct/BioGRID) [PMID 25416956]; ST13 (HPRD) [PMID 15174051]; SYCE1 (BioGRID) [PMID 33961781]; SYNE3 (BioGRID) [PMID 34079125]; TAFA4 (IntAct/BioGRID) [PMID 28514442]; TGOLN2 (BioGRID) [PMID 35696571]; THRAP3 (HPRD) [PMID 15174051]; TIAM1 (HPRD) [PMID 15174051]; TLE5 (IntAct/BioGRID) [PMID 25416956]; TLN2 (HPRD) [PMID 15174051]; TMEM115 (HPRD) [PMID 15174051]; TMPRSS11B (IntAct/BioGRID) [PMID 28514442, 33961781]; TRAF4 (IntAct/BioGRID) [PMID 28514442, 33961781]; TRAF6 (IntAct) [PMID 17353931]; TRAPPC11 (HPRD) [PMID 15174051]; TRIM67 (BioGRID) [PMID 36215168].
MIA2 interacts with TSC22D1 (HPRD) [PMID 15174051]; TTC23L (IntAct/BioGRID) [PMID 21516116, 25416956]; TTN (HPRD) [PMID 15174051]; TTPAL (HPRD) [PMID 15174051]; TTR (HPRD) [PMID 15174051]; TTYH1 (BioGRID) [PMID 33961781]; UPK2 (BioGRID) [PMID 33961781]; ZNF232 (HPRD) [PMID 15174051]; ZNF292 (HPRD) [PMID 15174051]; ZRANB1 (BioGRID) [PMID 35944360].
MIA2 is in a complex with MIA3 (CORUM) [PMID 27413011]; PREB (CORUM) [PMID 27413011].